Pou3f1 (POU domain, class 3, transcription factor 1)
Mus musculus, DoRothEA, low-confidence levels D and E

Confidence scale: A (highest, curated) to E (lowest, predicted from motifs or co-expression)

Confidence E, positive mode of regulation (927):
1700013H16Rik, 1700040F15Rik, 2300009A05Rik, 2310057M21Rik, 3830403N18Rik, 4930590J08Rik, 9130401M01Rik, Aatk, Abcb11, Abcb5, Abhd18, Abi1, Abi3bp, Ackr3, Acp7, Acsl1, Acsl5, Actl7b, Acvr1c, Adam28, Adam32, Adam7, Adamts13, Adcy2, Adgra3,
Adh6b, Adnp, Adprm, Adtrp, Afap1l2, Aff1, Agps, Agtpbp1, Ahi1, AI467606, Aimp1, Ak6, Akap9, Aknad1, Angptl7, Ank1, Ank3, Anks1b, Ap1s2, Apaf1, Apobec4, Arhgap32, Arhgap42, Arhgef25, Arhgef38,
Arid4a, Arl5a, Arln, Armc3, Arnt, Asic4, Atf7ip, Atp10b, Atp5f1a, Atp5mc3, Atp6v1h, Aunip, Avp, Azgp1, B3galt5, B3glct, B4galnt3, B4galnt4, Banf1, Banf2, Batf2, Baz2b, Bbs4, BC035947, Bcan,
Bcas1, Bcl11a, Bend6, Bicc1, Bicd1, Bid, Birc7, Blnk, Bloc1s1, Bloc1s5, Bmp7, Bmx, Boc, Bod1l, Bpifb2, Brd10, Bspry, Btbd18, Btbd8, C1d, C1qtnf2, C1qtnf9, C5ar2, Ca1, Ca8,
Cacna2d1, Cacnb4, Calb1, Cald1, Calhm4, Camk4, Capns2, Capza2, Casp1, Cbfa2t3, Cblb, Cblif, Cbr4, Cby1, Cby2, Cc2d2a, Ccdc107, Ccdc182, Ccdc190, Ccdc80, Ccdc91, Ccl2, Ccnd1, Cd160, Cd300lb,
Cdca4, Cdh12, Cdh19, Cdh22, Cdh7, Cdh8, Cdhr1, Cdk4, Cdk8, Cdkl5, Cdx1, Cebpa, Cebpg, Celf2, Cep170, Cep20, Cep95, Cfap20dc, Cfap299, Cfap45, Cfap52, Cfap91, Chmp7, Chp2, Chrna9,
Cic, Cilk1, Clasp1, Clasp2, Clcc1, Cldn1, Cldn14, Cldn19, Clec4f, Clrn1, Clrn3, Clvs2, Cnbd2, Cndp1, Cnga2, Cnih1, Cnksr2, Cnr2, Cntf, Cntn2, Cntn4, Cobl, Cobll1, Col17a1, Col25a1,
Colq, Commd7, Cox8b, Cp, Cpb1, Crabp1, Crip3, Cryzl1, Csf3, Ctsf, Cttnbp2nl, Cul7, Cxcl14, Cyp2c55, Cytip, D930020B18Rik, Dach2, Dcaf10, Dclre1c, Dctn1, Ddx42, Ddx6, Defb12, Defb35, Dennd1a,
Dennd4c, Depdc5, Deptor, Dhrs4, Dicer1, Dipk1a, Dlx3, Dmac2l, Dnah3, Dnai2, Dock5, Dock8, Dpt, Dpysl2, Drd2, Drp2, Dse, Dsg1a, Dsg1b, Dsg1c, Dthd1, Dusp7, Dzank1, Ebag9, Ebf1,
Edem2, Eed, Efcab6, Egflam, Egln2, Egr2, Eid1, Eif2ak4, Eif3a, Eif4h, Elf3, Elfn2, Elmo2, Emilin3, Eml5, Endou, Enpp1, Enpp3, Entrep1, Epas1, Epb41l3, Epb41l4a, Erbb3, Espn, Esr1,
Ethe1, Etl4, Evi2, Evi2b, Ewsr1, Exo1, Exoc1, Extl1, Eya1, Fa2h, Fam110a, Fam3b, Fam50b, Fam53b, Fap, Fastkd2, Fat1, Fbxo24, Fbxw7, Fchsd1, Fcrl1, Fcrl6, Fdft1, Fer1l6, Fez2,
Fgd2, Fgf2, Fgfr2, Fgfr3, Fgr, Flad1, Fntb, Foxd1, Foxd3, Foxn1, Fpgs, Frem1, Fryl, Fstl5, Gabra3, Gabrq, Gabrr1, Gadd45g, Galnt4, Gas2l3, Gas7, Gcgr, Gcnt2, Gfod1, Ggct,
Gjb1, Gkap1, Gldc, Glod4, Gls2, Gngt1, Gnrh1, Golga7b, Gpatch1, Gpcpd1, Gpd2, Gpr18, Gpr37l1, Gpr65, Greb1, Grem2, Gria2, Grik3, Grin3a, Grip1, Grm6, Grwd1, Gsap, Gtf2a1l, Gtf2h4,
Gtpbp10, H2-Ea, H2ac19, H2ac20, H2bc14, H2bc21, H2bc3, H3c11, Has1, Hdac9, Hdgfl1, Hdhd5, Heatr6, Hectd1, Heg1, Herc3, Hes6, Hexb, Hivep3, Hmgb1, Hmgn5, Hnf1b, Hnrnpu, Hoxa10, Hr,
Hsf2, Hspa2, Hus1, Iah1, Ica1, Id2, Ier5, Ifnar1, Ifngr1, Igsf1, Ikbip, Ikzf2, Il16, Il5, Ing1, Inpp4b, Inpp5b, Inpp5d, Ints6, Ipcef1, Iqgap2, Itga4, Itgam, Itgb4, Itprip,
Itsn1, Jkamp, Jkampl, Kank1, Kash5, Kcne4, Kcnip1, Kcnip4, Kcnk10, Kcnk12, Kcnk5, Kcnma1, Kcnn3, Kctd4, Kdm2a, Khdc1a, Khdc1b, Khdc1c, Kif19a, Kif1a, Kif3a, Kifc3, Klf8, Klhl9, Klrg2,
Kmt2c, Kremen2, Krt1, Krtap29-1, Kynu, Large1, Larp4, Lcp1, Ldhc, Ldlrad3, Lgals7, Lgals9, Lgr4, Lhx6, Limch1, Lipg, Lipi, Lmo1, Lnx1, Lpl, Lrch4, Lrfn5, Lrig2, Lrp4, Lrrc61,
Lrrk1, Lrrtm1, Lrrtm4, Ly6d, Ly6g6c, Lypd3, Lztfl1, M1ap, Macf1, Mag, Magi1, Mal, Maob, Map2k5, Map3k8, Map4k4, Map7d2, Mapk8ip1, Marchf1, Mast4, Mbd3l1, Mbp, Mdh1b, Mdn1, Mesp1,
Met, Mettl6, Mgam, Mgat4c, Mid1ip1, Minpp1, Mlf1, Mlh1, Mlip, Mmp2, Mmp8, Mobp, Morn3, Mosmo, Moxd1, Mpz, Mrc2, Mrm3, Mrpl3, Mrpl46, Mrps18a, Msc, Mta2, Mtg2, Mthfd2l,
Mtmr9, Mtr, Mtss1, Mvb12b, Myadml2, Mycl, Myh13, Myo1b, Myo5a, Naa35, Nadk, Nanog, Nbea, Ncmap, Ndst2, Ndufa9, Ndufb8, Neb, Nedd4l, Nfrkb, Ngef, Niban1, Nipal2, Nkain4, Nkx6-2,
Nlrp4a, Nlrp4b, Nlrp4c, Nlrp4e, Nlrp4f, Nos1, Nos1ap, Npat, Nploc4, Nqo2, Nr1h4, Nrarp, Nrip1, Nrk, Nrl, Nt5c3, Ntrk2, Nutm2, Nxf2, Nxf7, Oprm1, Or2a25, Or2h1, Or2h1b, Or2h2b,
Or2h2c, Or2l5, Or4f15, Or5ac16, Or5ac17, Or5ac19, Or5ac20, Or5d18, Or5d35, Or5d47, Or5h17, Or5h18, Or5h19, Or5h22, Or5h23, Or5h25, Or5h26, Or5m11, Or5m11b, Or5w12, Or5w13, Or5w14, Or5w15, Or5w16, Or5w17,
Or5w19, Or5w20, Or6x1, Or7a36, Or7a38, Or7a40, Or7a42, Or8h10, Or8h7, Or8h8, Or8h9, Or9a2, Osbp2, Otp, Ovol2, Oxt, Pak3, Pakap, Pard3, Patj, Paxbp1, Pbx3, Pcdhb10, Pcdhb11, Pcdhb12,
Pcdhb4, Pcdhb6, Pcdhb8, Pcdhga4, Pcdhga5, Pcdhga9, Pck1, Pclo, Pcyt1b, Pdc, Pdcd2, Pde2a, Pdgfra, Pdzrn4, Phc2, Phf20l1, Phf24, Phf6, Piezo2, Pik3cg, Pikfyve, Pip4k2c, Pithd1, Pkd1l2, Pla2g4a,
Plac9, Plekha1, Plekhg2, Pllp, Plp1, Plxna2, Pmaip1, Pmp2, Pnpla8, Poc1b, Poc5, Pof1b, Polr1b, Pom121l2, Pomgnt2, Pou2f1, Pou3f2, Pou6f1, Pparg, Ppef1, Ppip5k2, Ppp4r3b, Prdm10, Prdm9, Prdx5,
Prex2, Prickle1, Prkch, Prkcz, Prmt7, Prr12, Prr23a1, Prr23a2, Prr23a3, Prr23a4, Prr32, Prrc2a, Prrg1, Prrg4, Prss1, Prss2, Prss3, Prx, Psip1, Ptger3, Ptk2, Ptpn4, Ptprh, Ptprk, Ptprn2,
Pum2, Pum3, Rab7b, Rabgap1l, Rad17, Ralgapb, Ranbp3l, Ranbp9, Rars1, Rasgef1c, Rasgrf1, Rbm22, Rbm34, Rbm41, Rbp1, Rchy1, Reep4, Rexo1, Rftn2, Rfx5, Rfx7, Rfxap, Rgs14, Rgs4, Rhag,
Rhoh, Ripk1, Rmnd1, Rnase10, Rnaset2a, Rnaset2b, Rnf123, Rnf20, Rpgr, Rpl21, Rpl3, Rubcn, Runx1t1, Ryr2, Sack1c, Sacs, Sass6, Sbsn, Scaf4, Scaper, Scn2a, Scnn1b, Scoc, Sdk1, Sec31b,
Sec63, Sel1l3, Senp6, Septin3, Serpina1a, Serpina1b, Serpina1c, Serpina1d, Serpina1e, Serpinb13, Serpinb9, Serpinb9b, Serpinb9c, Serpinb9d, Serpinb9e, Serpinb9f, Serpinb9g, Serpinb9h, Sfrp5, Sgo2a, Sgo2b, Sh3bgrl, Sh3gl3, Sh3yl1, Shb,
Shcbp1, Shh, Shoc1, Shprh, Shroom3, Siah3, Sirt4, Slc1a2, Slc20a2, Slc22a6, Slc25a18, Slc25a48, Slc27a2, Slc2a1, Slc38a11, Slc39a13, Slc40a1, Slc44a5, Slc46a3, Slc6a11, Slco1a1, Slco1a4, Slco1a5, Slco1a6, Slfn14,
Slitrk2, Slitrk4, Slx, Slxl1, Sly, Smndc1, Smug1, Snip1, Snrnp35, Snrpn, Sntg1, Snx12, Snx18, Socs6, Sorbs2, Sorcs1, Sox2, Sox5, Sox8, Spag9, Sparcl1, Spats2l, Sphk2, Spin2d, Spin2e,
Spin2f, Spin2g, Spink2, Spmip8, Spocd1, Sprr4, Sptbn1, Sptlc1, Srebf2, Ssty1, Ssty2, St7, Stard13, Stx8, Sucnr1, Sult2a1, Sult2a2, Sult2a3, Sult2a4, Sult2a5, Sult2a6, Sult2a7, Sult2a8, Surf4, Sv2c,
Svip, Sybu, Sycp2l, Sycp3, Syne1, Synj2, Synpo2, Syt1, Sytl2, Tacc2, Taf9, Tafa2, Tas2r104, Tas2r105, Tas2r106, Tas2r107, Tas2r114, Tas2r131, Tax1bp1, Tbc1d22a, Tbc1d5, Tceal3, Tceal5, Tceal6, Tcf4,
Tchh, Tcp11x2, Tdrd1, Tenm2, Tep1, Tfap2a, Thpo, Thsd4, Tiam2, Tipin, Tmcc2, Tmcc3, Tmed9, Tmem131l, Tmem183a, Tmem245, Tmem74, Tnfaip8, Tnnc1, Tnnt2, Tnrc6b, Top1, Tpd52l1, Tpk1, Trim17,
Trim2, Trim33, Trim40, Trmt112, Trp63, Try10, Try4, Try5, Tspan13, Tspan15, Tspan31, Ttc19, Ttc3, Tti2, Ttyh1, Tubal3, Tubb4a, Tubg2, Tyms, Uba6, Ubap1l, Ube2s, Ubr2, Ubr4, Ubxn4,
Ugp2, Ugt3a1, Ugt3a2, Ugt8a, Uimc1, Unc13c, Upk1b, Uqcc1, Urgcp, Ush2a, Usp31, Usp34, Usp49, Usp8, Vcpip1, Vgll4, Vmn1r233, Vmn1r234, Vmn1r235, Vmn1r236, Vmn1r237, Vps13a, Vps35, Vps54, Vwc2,
Wfdc11, Wfdc5, Wsb1, Wtap, Xbp1, Xcr1, Xlr, Xrn2, Xylt2, Yipf7, Yme1l1, Ythdc2, Zbtb14, Zcchc17, Zeb2, Zfat, Zfp354c, Zfp428, Zfp536, Zfp638, Zfp78, Zfp9, Zhx1, Zmpste24, Zmynd11,
Zng1, Znrf1
